# Ep300 (E1A binding protein p300)

Organism: Mus musculus
Source: RegNetwork

Targets (185):
Hdac3, Prkacb, Med30, Yy1, Vegfc, Creb3l4, Tnf, Med1, Med18, Cdkn2b, Heyl, Nr1d1, Tcf12, Hes6, Maml1, Med10, Nr1h4, Vegfb, Stat4, Ctnnb1, Hk1, Fabp4, Cdk8, Creb1, Plin1,
Ubtf, Cdkn1a, Creb3l1, Pitx2, Camk2g, Rbpjl, Mitf, Pck1, Creb3, Creb3l2, Atf6b, Stat6, Eno3, Med15, Bcl2, Nos2, Angpt2, Epo, Med31, Hey2, Flt1, Myod1, Nupr1, Stat3, LOC100042025,
Stat2, Pfkfb4, Timp1, Tcf7l2, Smad3, Hif1a, Ldha, Trf, Eno1, Eno2, Med13l, Epas1, Ptma, Gata4, Prkx, Rela, Med25, Cd36, Camk2d, Tek, Pdk1, Tfrc, Npas2, Aldoa, Kdm3a,
Rarb, Ccnd3, Tbl1xr1, Trp53, Atf4, Epc1, Lpl, Rara, Eno1b, Pou5f1, Creb5, Notch1, Cdkn1b, Hk2, Cpt1a, Zbtb7b, Foxo3, Smad2, Chd4, Wnt1, Gapdh, Med11, Cited2, Atf2, Hkdc1,
Ncoa1, Adipoq, Pik3r1, Foxp3, Pgk1, Angpt1, Med14, Med21, Tgfb1, Tcf7, Med27, Ncoa6, Med19, Camk2b, Myb, Med16, LOC100047997, Hey1, H2ac25, Ppargc1a, Cdk19, Hmox1, Ncoa3, Pgf, Stat5b,
Cebpb, Fasl, Srebf1, Snw1, Ltbr, Usf1, Sp1, Mecp2, Pfkfb3, Tcf3, Kat2a, Tcf7l1, Bcl11b, Med26, Maml3, Spi1, Prkaca, Camk4, Stat5a, Tle6, Rarg, Kat2b, Nppa, Rbpj, Med13,
Edn1, Egf, Angpt4, Med4, Pfkfb2, Vegfa, Pfkfb1, Camk2a, Vegfd, Sirt1, LOC100048117, Lef1, Cebpa, Lefty2, Med12, Smad4, Smarcd3, Med23, Ubc, Rxra, Med7, Smad7, Pparg, Stat1, Lefty1,
Myocd, Nos3, Tgs1, Serpine1, Slc2a1, Pfkl, Creb3l3, Wnt10b, Hk3, Med17
